Organism: Homo sapiens
Source: Orphanet rare diseases and associated genes

Associated genes (1):
- ANKRD11 (ankyrin repeat domain 11): disease-causing germline mutation(s), PMID:21782149 PMID:23184435

Disease: KBG syndrome
A rare congenital malformation syndrome characterized by a typical facial dysmorphism, macrodontia of the permanent upper central incisors, short stature, skeletal anomalies, developmental delay and behavioral abnormalities.
Identifier: ORPHA:2332
Parent terms: is a Syndromic craniosynostosis; is a Malformation syndrome with short stature; is a Malformation syndrome with odontal and/or periodontal component; is a Multiple congenital anomalies/dysmorphic syndrome-intellectual disability; is a Genetic multiple congenital anomalies/dysmorphic syndrome-intellectual disability; is a Genetic malformation syndrome with odontal and/or periodontal component
